Organism: Homo sapiens
Source: Enrichr library Rare Diseases AutoRIF ARCHS4 Predictions
Set type: genes associated with a disease
Resource: https://amp.pharm.mssm.edu/geneshot/

Genes (200):
ABCD1, ACSL1, ADGRE2, ADORA2A, ADPRH, AMPD3, ANPEP, ANXA11, AP5B1, APOBR, AQP9, ARAP1, ARHGAP27, BCL3, C1QA, C1QC, C3AR1, C5AR1, CAPG, CASP5, CCR1, CCR5, CCRL2, CD14, CD163,
CD274, CD4, CD40, CD68, CEBPB, CH507-9B2.1, CHMP4B, CREG1, CSF1R, CTSA, CTSB, CTSD, CTSH, CTSS, CTSZ, CXCL16, CXCL3, CYBA, CYBB, CYTH1, CYTH4, DHX58, DRAM1, EFHD2, EHBP1L1,
EHD1, ELF4, ELL, EMILIN2, FCER1G, FCGRT, FLVCR2, FOSL2, FTL, FURIN, GAK, GBP2, GK, GM2A, GNAI2, GPR132, GPR84, GRAMD1A, GRINA, GRN, HCK, HCLS1, HELZ2, HEXB, HLA-A,
HLA-B, HLA-DRB1, ICAM1, IER3, IFI30, IFI35, IFIH1, IFNGR2, IL10RA, IL13RA1, IL15RA, IL1RN, IL4R, IRAK2, IRF5, ISY1-RAB43, ITGAX, KCNQ1, LACTB, LAMP1, LAP3, LAPTM5, LGALS9, LILRB1, LILRB2,
LILRB3, LILRB4, LITAF, LRP10, LYN, MAN2B1, MAP2K3, MAPKAPK2, METRNL, MGAT1, MMP19, MOB3C, MSC, MVP, MYO9B, NCF2, NFKB1, NFKB2, NFKBIE, NINJ1, NOD2, NPL, NUCB1, OASL, OGFR,
OSCAR, PARP10, PARP12, PFKFB3, PIK3AP1, PIK3R5, PILRA, PIM3, PLAUR, PLEKHO1, PLEKHO2, PPP1R18, PRKCD, PSAP, PTPN1, RAB20, RAB35, RAB5C, RAB7B, RAPGEF1, RELB, RHOG, RIPK1, RNF19B, RPS6KA1,
S100A11, SBNO2, SECTM1, SH3BP1, SIGLEC1, SIGLEC9, SIRPA, SLAMF1, SLAMF7, SLC15A3, SLC2A6, SLC43A2, SOCS1, SOCS3, SPHK1, SPI1, SPSB1, SQOR, SRC, STAT5A, STAT6, STK40, STX11, STXBP2, SUSD6,
TAP1, TCIRG1, TGOLN2, THEMIS2, TICAM1, TLR2, TLR8, TMBIM1, TMEM127, TNF, TNFAIP2, TNFRSF14, TNFRSF1A, TNFRSF1B, TNIP1, TOM1, TPP1, TRAF1, TRIM25, TYMP, TYROBP, UNC93B1, VASP, ZC3H12A, ZNFX1

Set: Aluminium lung
